Disease: retinitis pigmentosa 20
Species: Drosophila melanogaster
Database: Alliance of Genome Resources disease annotations
Description: A retinitis pigmentosa that has material basis in mutation in the RPE65 gene on chromosome 1p31.
Identifier: DOID:0110353
Synonyms: RP20
Parent terms: is a autosomal recessive disease; is a retinitis pigmentosa
Evidence codes: IEA electronic annotation

Associated genes (1):
- ninaB (neither inactivation nor afterpotential B): implicated via orthology, IEA based on RPE65 (Hsa), Rpe65 (Mmu)
